Organism: Homo sapiens
Source: Harmonizome dataset Phosphosite Textmining Biological Term Annotations
Set type: biological term
Association: protein-biological term associations by occurrence of biological term in abstracts of publications describing phosphosite on protein
Measurement: association by text-mining

Genes (246):
ABL1, ACACA, AKT1, APC, ATF1, ATF2, ATF4, ATM, ATR, AXIN1, BAD, BMAL1, BMX, BRCA2, BTK, CAMK2A, CAV1, CBL, CDC25C, CDH1, CDH2, CDH5, CDK1, CDKN1B, CDX2,
CEP164, CHEK1, CHEK2, CIITA, CITED2, CLK2, CLOCK, CREB1, CREBBP, CRKL, CRTC2, CRYAB, CSF1R, CSF2RB, CSF3R, CSRP1, CTBP1, CTNNB1, CTTN, CXCR4, DCP1A, DYRK2, E2F1, E2F5, EGFR,
EIF4E, EIF4EBP1, EP300, EPAS1, EPOR, ERBB2, ERF, ESR1, ETS1, ETS2, ETV1, FGFR3, FLCN, FLT3, FOS, FOXM1, FOXO1, FOXO3, FOXO4, GAB2, GHR, GLI1, GLI2, GLI3, GOLGA2,
GSK3A, GSK3B, GTF2A1, GTF2I, GTF2IRD1, H2AX, H3-3A, H3C1, HDAC4, HDAC5, HDAC9, HIF1A, HNF1A, HNRNPD, IFNAR1, IFNAR2, IFNGR1, IL10RA, IL2RB, IL4R, IL6ST, IL7R, IL9R, INSR, IRF2,
IRF3, IRF8, IRS1, ITPR1, JAK1, JAK2, JAK3, JUN, JUNB, JUP, KAT2A, KAT5, KCNE2, KCNH2, KDR, KHSRP, KLF5, KPNA2, LAMTOR5, LATS1, LEF1, LEPR, LRP6, MAFA, MAP2K4,
MAPK1, MAPK14, MAPK3, MAPK8, MARK3, MCM2, MDC1, MDM2, MED1, MITF, MPL, MTOR, MUC1, MYB, MYBL1, MYBL2, MYC, MYCL, MYF5, MYOCD, NACA, NBN, NCOA1, NCOA3, NCOA6,
NDRG1, NEUROD1, NFE2, NFE2L2, NFKBIA, NPM1, NR2C2, NR5A1, NRL, NSD2, PDGFRB, PDPK1, PDX1, PECAM1, PELP1, PGR, PML, POLR2A, POU2AF1, PPARGC1A, PRKAA1, PRKCD, PRKCE, PRL, PRLR,
PSEN1, PSIP1, PTEN, PTK2, PTK2B, PTPN1, PXN, RAD17, RAD51, RAF1, RARA, RB1, REL, RELA, RET, RICTOR, RORA, RPA2, RPS6, RPS6KA1, RPS6KA3, RPS6KA5, RPS6KB1, SEC14L2, SHC1,
SIK1, SIK2, SIRPA, SIRT1, SMAD1, SMAD2, SMAD3, SMAD4, SMAD5, SMAD7, SMC1A, SPI1, SRC, SRF, STAMBP, STAP2, STAT1, STAT2, STAT3, STAT4, STAT5A, STAT5B, STAT6, STK3, STK4,
STRAP, TBX21, TCF4, TCF7L2, TEAD4, TGFB1I1, TH, TOP2A, TP53, TP53BP1, TP63, TRIM28, TYK2, UBE2R2, UHRF1, UPF1, USP28, VDR, YAP1, YES1, ZNHIT1

Set: trans-activators
